Organism: Homo sapiens
Source: Harmonizome dataset GeneSigDB Published Gene Signatures
Set type: PubMedID
Association: gene-PubMedID associations by PubMedID of publication reporting gene signature
Measurement: association by data aggregation

Genes (20):
- ANAPC16 (anaphase promoting complex subunit 16)
- ATP6V1A (ATPase H+ transporting V1 subunit A)
- CGGBP1 (CGG triplet repeat binding protein 1)
- CMTM6 (CKLF like MARVEL transmembrane domain containing 6)
- CTDSP2 (CTD small phosphatase 2)
- GTF3A (general transcription factor IIIA)
- HNRNPA3 (heterogeneous nuclear ribonucleoprotein A3)
- HSPD1 (heat shock protein family D (Hsp60) member 1)
- IARS1 (isoleucyl-tRNA synthetase 1)
- IL10RA (interleukin 10 receptor subunit alpha)
- LRRC8D (leucine rich repeat containing 8 VRAC subunit D)
- MAT2B (methionine adenosyltransferase 2 non-catalytic beta subunit)
- MDH1 (malate dehydrogenase 1)
- NCOA3 (nuclear receptor coactivator 3)
- PPP1CC (protein phosphatase 1 catalytic subunit gamma)
- RPLP2 (ribosomal protein lateral stalk subunit P2)
- SERBP1 (SERPINE1 mRNA binding protein 1)
- SPTBN1 (spectrin beta, non-erythrocytic 1)
- SUMO1 (small ubiquitin like modifier 1)
- UBE2E1 (ubiquitin conjugating enzyme E2 E1)

Gene set: 16909099-SuppTable2
Study: PMID:16909099
Link: http://genesigdb.org/genesigdb/signaturedetail.jsp?signatureId=16909099-SuppTable2
